Organism: Homo sapiens
Source: ChEA3 tissue library, osteoblast
Content: genes co-expressed with the factor in samples of this tissue

Co-expressed genes (300):
DPY19L4, SLC35A5, FBN1, LANCL1, IFT80, PJVK, CALCRL, SLC38A2, ARHGAP28, CRISPLD1, KCNT2, RNF103, ZDHHC17, RNF139, PLEKHA1, RNF19A, PALM, DCAF10, DPP8, RCBTB2, ZMAT3, IL1RAP, TMEM106B, SPAST, FAN1,
CATSPERE, MFAP5, PSD2, ZNF418, ASPDH, ZFP90, CCDC39, NDFIP1, CTD-2623N2.3, WDR11, ZNF10, VPS13A, TMEM168, UPP2, THBS2, IL26, TGFBR1, AMZ2P1, ANKDD1B, UBXN4, ECM2, HECTD2, GSTA4, MARCHF6, OVGP1,
UBTD2, THBS3, RNPC3, DNAJC28, NEK1, FSTL1, GRAMD2B, GTF2I, PGAP1, OR2C3, CARF, POLI, RNF170, RP11-317B7.2, LATS2, LPGAT1, GLUD1P3, RANBP17, DGKD, ULK2, RP11-15G8.1, CD180, USP25, ARHGEF37, MLC1,
SNX14, ARL6IP5, ZNF655, ANO9, NAPEPLD, CLEC4D, FBXL17, TBC1D3P5, GULP1, MMP28, WASL, ZNF181, FEM1B, SESN3, CAPN7, TTBK2, PREPL, KIAA0232, FBXO3, RP11-411B6.6, MRPS31P5, RIMS3, SSPN, ZNF12, FAM25G,
ZNF441, DAPK1, LRRC49, BCLAF3, ZMYM5, SUN1, CPE, TM9SF2, MTHFD1L, PHKB, TCEA1, TMC3, PLXDC2, RAB3GAP1, IZUMO4, EPS15, LINGO2, RBMS1, RCOR3, BIVM, ABHD13, IFNAR1, NCOA7, PRMT2, CD96,
PLPP1, ZFC3H1, RASSF2, DMTF1, NPR1, PPM1E, NAALADL2, DCAF8, RBM44, RP11-295P9.13, TRPC1, ZKSCAN8, KLF8, KRT16P6, ZNF436, FAM8A1, AGL, LRP2, RTN3, FHL1, AHCYL2, SSBP2, FHDC1, PCMTD2, ZNF577,
NCKAP1, TM2D3, RP11-369J21.13, CAMK1D, MYNN, ODR4, RGS11, ZBED5, TBC1D19, RP11-480N24.4, CDH1, TMEM87A, AMY2B, ATAD1, KLHDC1, FAM13B, AF011889.5, SCAF11, PSEN1, ATP11B, MYLIP, DAAM1, HS2ST1, DNAJB14, LATS1,
ZNF846, HCFC2, UBXN7, CARM1LP, FZD6, TTC14, TTC17, PSAT1, PCDHB14, BMPR1A, SOS2, RBM39, ZNF225, RP1-290F12.3, CCDC80, CCDC146, UBE2H, AKAP10, FLG, ZNF84, FNBP1, DIXDC1, ZNF287, PDE8B, ATF6,
EDIL3, DTWD2, SPIN3, TPD52L1, RBP5, SOS1, INPP4A, CR2, NR2C1, RALGAPB, ERMARD, RNF38, KCTD12, RIMKLB, SLC35A1, ADAMTS10, ITFG1, RP11-885B4.2, KLHDC2, HGSNAT, C5orf67, CBLN4, B3GALNT2, GLS, ATP6AP2,
CACNB4, TRIM4, CCDC180, KMT5B, XPOT, RNF217, PPM1A, FPGT, PAFAH1B1, KBTBD7, NT5C2, BBS2, SERINC1, AFF3, ERICH2, MARCHF7, C21orf140, EOGT, RALGAPA1, DCAF17, PLEKHG4, ZNF248, CCDC3, DDHD2, NHLRC2,
TREX2, ZBED3, RCAN2, RP11-438L7.3, OR5K2, PHLDB2, ZNF224, NALCN, AC026348.1, PEAK1, RP11-949J7.8, GOLGA2P11, CUL3, ASB8, TIA1, QKI, PTPRM, RIMS1, TMEM267, MYO6, ARHGAP5, HEATR5A, CD164, TP53INP1, ZNF449,
VPS36, RBMXP4, SRSF11, SENP6, BMPR2, SLC66A3, ZBTB11, ZNF529, MISP, GSK3B, KLHL4, RIC1, PLAG1, FCHO2, SLC9A6, RGS7BP, FBXO11, PLCL1, FAABTP, C1orf198, GOLGA8J, TTC13, LMBRD1, ZNF45, POGLUT1

Transcription factor: VSX1 (visual system homeobox 1)
